Purkinje cell layer of CbHCx
Mus musculus (genes given as human orthologs), Harmonizome dataset Allen Brain Atlas Adult Mouse Brain Tissue Gene Expression Profiles

Set type: tissue
Association: gene-tissue associations by differential expression of gene across tissues
Measurement: gene expression by in situ hybridization

High expression (1391):
CD6 GALR3 NPAS3 TATDN2 SNAI2 ZFP82 AMBRA1 SRGAP2 TBX10 SH2D1B NUMB TMEM177 TMC8 AMELY POU5F1 RPP25L PTPRB SEC14L2 NFIA FNDC10 RPS6KA1 MYOD1 RNF43 SHPRH TMEM174
FGF14 PATL1 IGLON5 ISX FERRY3 TEX13A CCDC171 PCDHGB4 CIRSR FUNDC2 TMEM91 ZIC2 WSCD2 MARCHF4 MYL1 A4GNT ZNF710 PYCR1 RUNDC3B CD300A PPP1R10 APEX2 PRX GPR137C NCKAP5
PLA2G2E CLEC16A SSH2 TMC5 AMER3 GDNF SLC25A16 CRTC1 TBL1X MORC2 INSM1 MYADM DRC5 TMEM154 MESP2 GPRC5C ODF2 ITFG2 OR51B6 TPST2 TCOF1 XYLB ARHGAP33 SUSD6 ELAVL3
PRR29 MYOG PLCH2 ISY1-RAB43 CRTAM SFTPA1 MYBPC3 CDH15 SYBU SUZ12 VMAC ZBTB46 FCGR1A NHERF1 CD37 KAT6A TMEM132A GFY PELP1 BOC ZNF488 MTUS1 NFIC SPATA31G1 LURAP1
CXXC5 PAGR1 HIF3A STAP2 NAA30 BDKRB1 MNAT1 ZNF717 KIF13B PIM1 RGL3 ALG3 PLA2G2F SSU72 WDR82 FOXA2 COMMD7 GID8 TIGD5 MPP7 ZNF219 SKI BRD10 RPGRIP1 ZC3H4
HECTD4 FKBP5 MMP25 GAL3ST3 TCF20 SPHK2 LNX2 RASAL3 KCNK10 HELZ FABP2 PCDHGA8 SERPINB9 CNOT4 HOXD1 AKT2 CDK5R2 NUMBL ARFGAP1 CCNI PLAG1 CDCA5 PRKX POLR3GL UNK
SLC9A5 INPP5B PDX1 SMC6 NFE2 RAB43 CRTC2 PROKR1 RBM20 FOXP3 XKR7 ETV4 SNAI1 PLA2G5 HOXB9 STK32B BHLHA9 SIK2 MID1IP1 CDC42EP1 PCDHGA5 SMARCD2 PHF8 SETD2 ECE1
GIT2 SAP130 DCTN1 HEG1 TOR3A CNKSR3 MAX IL2RB GFM2 RSPH6A NFE2L3 GPR33 SAMD8 UNC119B PCDHGB6 DNAJC12 KY SMARCD1 TRIM3 PPP6R2 SYT12 PWWP2A ZMIZ1 RAPGEF4 SIKE1
AVEN MAN2A2 TAS2R14 ATXN7L1 E2F7 SLC35D4 NFATC4 SLC16A11 PEX10 UBN2 STX1B RAI2 FAM167A ANKRD52 TGIF2 TKFC CELF4 LALBA ASPH PCDHGC3 METAP2 PLEKHG6 UBL7 ANXA6 PCED1A
OTOG ADAM11 THOC2 H1-0 TREH PODNL1 TAF1C SOWAHB SP7 DVL2 CCDC33 PSORS1C2 SLC7A8 ADCK2 CCNT2 PPP1R15B ANKRD53 ACKR1 FRS2 ARAP3 COA5 CREB3L4 PSEN2 CBLB CA4
DOT1L MUC6 SERTAD2 ATN1 FAM117A NKAIN1 CHD8 JMJD1C WNT3 POLR1B ADAMTS12 PSCA CARD6 ENDOV ARL11 LRRC32 ZNF316 CYBB DUSP9 TUSC2 ZNF641 DIDO1 TMEM145 TBC1D22B PARP6
SNRK ST3GAL2 TMEM266 MROH9 PMM2 CCNK KCNC1 EXPH5 SYNE1 ZNF282 POU2AF2 ASRGL1 NOBOX SEBOX CHERP KHNYN KLHL3 CHD7 PSPC1 AADACL4 CBLN3 GOLGA7B TFAP2B CDK16 ZNF687
FOXH1 AHR RBFA CDC42EP4 ZBTB44 GSAP MTCH2 STK17B P2RY6 ERC1 ZHX2 PBX2 E2F3 MST1R ST8SIA2 PTPRR GRIN2C SH3BP1 SOS1 GNG13 NEUROD2 DPF3 MALT1 RAB21 AIG1
GOPC SEPTIN3 SRI RUBCN ETV1 TREML1 SLC25A19 STMN2 CCND1 ITCH CEP72 ARFRP1 EMC10 ELOVL4 BCL6 ARHGAP26 DUSP5 NBR1 GRID2 HOXC5 DGKK RGMA TIPE2 FANCG PRPF38B
WNK2 TEP1 STK10 SAXO2 PCGF2 ALS2 PLA2G4D PAG1 SOX14 TMEM37 FSD2 HERPUD2 ATP2B3 KCTD12 GIMAP4 DGKD C15orf61 USP24 SRRT CPSF7 HEY2 C6orf136 RETREG3 VPS13B TMEM108
ABL1 SMOX CITED2 PCGF1 INPP5E WDR36 IL16 PHACTR3 IMPDH1 LIN7A SIX2 TIE1 ZNF317 FGD3 CILK1 AIFM3 RPRD2 SMG1 SMAGP PALM LRRTM3 ZNF608 VPS37D FMOD GATA4
FOXD3 MS4A13 PCP2 FOXN4 TMEM120A PNPLA3 RRP1B MPIG6B GTF2H4 SLC36A3 TMEM89 DNM3 EBF1 PIK3R3 TMEM230 PRDM16 OLR1 DVL3 CAMKK2 PLXDC1 PEPD SOS2 ATXN7 SHANK3 CHN2
KIRREL3 CYP2C8 ATP2A3 SYNDIG1 P2RY13 MED12 PTPN22 CD28 RCOR2 PPM1B TNC NAV2 VPS9D1 PIEZO1 MPP3 POU2F1 BTG1 FZD7 DAB1 TNFRSF13B LGI4 PLCB3 NUMA1 GALNT13 TTLL5
WASF3 ZNF322 TRIOBP PLEKHD1 NEUROD1 CEP76 PI16 HIPK1 FAM107B KCNT1 BANF1 TEX261 SLC1A6 PLEKHO2 GPC6 NDUFB7 SPATC1 GPR142 CDH18 ST8SIA6 WRAP53 FOSL1 MTSS1 HDAC8 DMRTC2
MDK PTPN21 ROR2 INSM2 ZNF846 SPATA3 CABP5 TSPAN9 SLC9A3 ZFP36L1 STRC SH2D4B COX11 EFHB PLPP6 LIMD1 GPR63 SH3GL1 MLLT6 NLRP10 VGLL3 CNOT3 PAXBP1 HEATR5B SLC35C1
EXOC3L2 ZHX3 ALOX5AP RHPN2 HBEGF CABLES1 RUNX1T1 CCPG1 KRT84 ABLIM1 RPH3A MMP24 GALE TIMP4 SLC4A4 THEM4 RNF182 GSTM5 YPEL2 EEF1AKMT1 ARAP1 GDPD1 LXN SLC41A3 MS4A1
PTPRM PTPN9 YKT6 CBLN1 BRPF1 CEP295NL LHX1 TBX4 ANAPC11 SOX30 HIPK2 ARK2N IL25 THRAP3 HEPACAM CD200R1L KCNJ9 ROBO3 HOXA3 IGF2BP2 PCDHGA7 CNTFR RIMS1 TRIL CDIN1
TRIM29 SNRNP200 PGGT1B CCL3L3 CCDC92 SDR9C7 CATSPER1 ZNHIT6 NABP2 KIT PTPRZ1 FGF7 KIF13A TMEM225 ZC3H12B GAREM2 VASN FNBP1 TJP2 BRD2 BARHL2 ACSBG1 STXBP5L HOPX PCBP4
SDF2L1 SYVN1 XCR1 RHOD COX6B2 LY6G6C KATNB1 DELE1 PCSK6 TMEM243 CHST4 MEGF10 CTRB2 GJA5 INPP4A RIMS2 FAM107A POGK RALY EHD2 SEPTIN2 OR1N2 LMNB2 GABRA6 SSC5D
ZNF865 UCMA LOC100507656 RDH11 ETS1 SPHKAP FSHR GDF10 GAPT SPRY3 CDH22 CASQ2 LGR4 TAFA3 RELN GSKIP MICALL1 NR1I2 TMEM100 GABPB2 PIGS EDNRB PHACTR4 HOXC13 FKRP
RPRD1B PIWIL1 SNED1 ANKRD42 ANKRD40 SH2B1 CA5B ZCCHC4 ARHGAP31 ADGRF2P PHF3 MIA3 C19orf67 VSIG4 SAXO5 NXPH3 SLC20A2 HOMER3 PDE5A TRPC3 NMNAT1 DDX31 LIMD2 SON HTR5A
ZDHHC14 SLC12A3 SHPK HOXD12 CYTH3 SMARCC2 COA4 PDP2 TP53I11 CNR1 TOLLIP LHPP PRAG1 COL18A1 RTEL1 ARHGAP5 CTDSP1 ZNF583 TEX2 PCCB CYP4F12 ZRANB1 RASA3 EMC7 GRIK2
PAPPA2 DAP ZDHHC6 TFF1 CIZ1 KHSRP KLF4 CDKN1B PPM1D WIPI1 POLE4 NUP62 LFNG FOXO3 MEX3A PITPNM1 OPN3 NOTCH1 PHLDB1 PSD2 STRN3 MPEG1 TTC28 SOX6 NFIX
PTCHD4 TMEM41A LCAT RNF19B SNRNP40 SYNE2 FOXP4 APPL2 KANK2 C12orf42 GLDC PES1 BRMS1 CELSR1 TTLL4 NAT8B SFXN5 SCNN1A CPM IQGAP3 GOLGA1 DAO MTG2 PAX6 VWA5B1
SELENON ASIC1 THAP12 NPPC CALHM2 PPP1R17 CDK5RAP2 GPR132 ATP6V0D2 SLC66A2 MTCL1 RPSA HPCAL1 STOM TNFSF12 DIPK2A NREP GRM4 NUP188 PRRG1 ITPRIPL2 SEC61A1 UBASH3B GPAM MPZL1
SPATA21 CALB2 MYBPC1 BCAR1 H4C16 RGS3 ZNF202 METRN NT5M RAB5B KCTD18 CEP126 TMEM59L CYP4A22 PCDHGB7 PCDHGA1 TMEM109 CDC42BPA CORO2B SYNPO SLC22A4 LMX1A HHEX GLI1 KRT39
SMC3 TSPAN11 XKR5 PTAR1 STAC POLR3K ZIC1 MYADML2 SIL1 PEX13 GATAD2A PTGIR CCL13 TBCCD1 CUL3 PXK B3GALNT2 USP28 TCF4 IBTK KITLG TTLL3 AFF1 C1orf116 MYO10
CHRND LRIG1 EPB41L1 HEY1 RBMX ACOT2 PHC2 FAHD1 ZNF473 MLPH WIZ SLC25A18 KLHL30 KNDC1 LPAR2 APH1B NEURL1 C1orf21 TKT TBX3 TLX3 ZNF521 ZCCHC8 CCR8 TNFRSF1A
B3GNT5 GTF3C4 PCDHAC2 HEYL PRKG1 ZP1 RAB4A PREX2 PPDPF SLCO4A1 PROK2 KDM5C ATL2 SH3GL2 PAX2 TMT1B KRTAP13-2 SMC1B WWC2 DGKZ HK2 DUSP10 RAD9A LRCH1 ROMO1
TM6SF1 CNIH4 PCDHGA4 AGBL5 RFX4 FGF1 PFKFB4 ZNF445 KDM7A WASF2 NTN1 HIC1 VPS36 CBLL1 CIB4 IWS1 NRTN SOBP DUS3L RNF181 ROBO4 GM2A CERK FAR2 COL27A1
FOXK2 HOXD3 HNRNPM ADAMTSL1 ASTN2 HPS4 ZNF12 ICMT GIPC2 SMIM24 CXCL14 CTBP2 OXGR1 SLC1A3 PLXNB2 PHF10 EN2 SGCG TAS1R2 CRHR1 ATP4B HCRTR2 ZER1 PAQR6 ARHGEF37
A2M NUP107 PTGIS UPK2 ECM2 DPP6 HK3 CALHM6 MCC USP36 NOL10 RTL4 PIN1 DHTKD1 CFL1 ALKBH4 PLTP DDX46 EPN3 ARHGEF19 NEK2 TAF7L DZIP3 MLEC RIMS3
SLC7A10 MFSD11 POP4 SVEP1 IRF2BP1 PCDHGA9 MEAF6 PUM2 RCAN3 TXNL4B PPFIA1 VPS33A QRFP TRPT1 ZBTB22 SLC35D1 DMRTB1 NCK1 TERT IFFO1 ADAMTS4 PAPSS2 TSLIG3A KCNIP4 GCM1
GPR37L1 KCNN3 CLCN1 KCNK13 PITPNM3 IRF5 TEAD1 CREG1 XAB2 MSN DHX33 HTRA1 GLIPR1L2 MRPS25 RXYLT1 BUD13 KRT40 PKP3 HES3 RMDN3 PRDM14 SESTD1 CNBP CNPY1 MORC4
RNH1 DMC1 TMEM47 SVIL CADM3 KIF16B XKR8 ZNF598 TXLNB SCN2B SHISA2 APAF1 LGR6 UTS2R SUN1 KRT27 EVA1C SLC6A1 BIRC2 RO60 TXNDC15 PDHX RBM39 ANKDD1B ERRFI1
NWD1 PIP5K1C POU3F4 LHX5 ASGR1 PLA2G7 DEPDC5 GNAQ KDM6A CD248 RHOJ KLF3 POU4F2 AGFG2 GTF2H2 LPAR4 INSIG2 GLDN SCNM1 FITM1 THAP11 CXCR5 PIWIL4 LDB1 UBTF
SAMD14 KRT4 LYAR ABCA8 CWF19L2 SYNDIG1L TRIR PIGK SCYL2 DHRS3 CXCR1 INPP1 ARHGEF26 GMIP SRRM4 AP2A1 VIM DIRAS2 DNASE2B MRPL55 DEGS1 HSPA12B LCP1 CKAP4 HBP1
MYH14 PAN2 MUTYH PTPRC STK36 INTS11 SCNN1B ITGB1BP1 ZNF32 LRP8 PDCL PDE9A HIF1A HTR1B IL13 GATA5 GSTM2 UBR7 HSD11B1 ABCG1 CCDC137 PRM3 KCNIP1 RAD21 PRSS33
XRCC1 ZBTB42 LSMEM1 ARRB1 JARID2 ZMAT2 ADCY4 AP1AR PRSS57 THOC7 C20orf173 USPL1 TBC1D7 RMND5A CCDC63 PXN G6PD COX4I2 PON3 CA7 SH3RF2 SLC13A4 CHST14 KCTD2 SCN11A
ANO9 FGF6 TESC LGR5 DPY19L3 SPATA13 LAPTM4B HS3ST1 MREG LRCH4 SUMO2 CADPS2 C8orf76 KCNA6 VEGFA RHBDL3 POMC GIPR DYNLRB2 CMKLR1 RFTN2 CYTL1 ANTXRL C8A LRRFIP1
STRIP2 TMEM151B MPV17L2 PTPN2 NAGA PPP6R1 PLCB4 DCTN5 TAX1BP3 SCRN1 MAMDC2 VAMP7 IFNGR2 MYORG PAK2 GARIN5B SERINC2 IAPP JUP TRAF3IP3 SLC12A7 BLK RAMP2 CNPPD1 WHRN
PTPRN2 ATF5 MAPKAPK3 ITGA6 GRIA4 HCN4 MICAL3 PCDHGB5 SFRP5 PLEKHO1 BTBD3 PLEKHG5 C9orf78 STYK1 CBFA2T3 ZFPM2 OS9 KCNK4 RORA CCDC9 LIN28A JAGN1 SAPCD2 ST6GALNAC4 ADISSP
SLC6A6 SHISA6 ABRAXAS1 PREX1 ORAI3 LINGO3 STK35 MAPKAPK2 ABHD3 SHH PPP1R18 OTUD7B TSPAN15 IGFALS ESAM ZNF560 IFTAP PLA2G4E DOCK9 NRG2 TRMO ZFAND4 CNTN6 PCDHGB2 BATF2
ARHGAP20 TUBGCP4 NTM HIPK3 CASR THSD7A MEGF11 A1CF FURIN CERCAM LAMTOR1 SACK1A TMEM86A FEZF2 CCDC28B SFXN4 ICOS APOOL LEMD2 KYNU ASB2 COL5A1 RYK RICTOR LHFPL1
TRIO CNDP2 SELENOS RASGRP4 RGS8 RBM8A WNK4 ATP1B2 FOXF2 CDT1 EEPD1 SUCNR1 ARHGAP21 FIZ1 TRIM25 ACER2 SNX24 ELOVL2 SP6 RAB20 CRKL UPK1A CAMK2B KIF3B CNTF
RLIG1 CSDC2 HNRNPU LRRC39 HYLS1 ZNF777 SLC6A17 FXN TNS3 MTMR9 PHYHIP TBKBP1 RAB10 FAM78B CLDN18 TOP2B PPM1J KMT2C YIF1B CAPN15 RPH3AL TMA7 DCAF12L2 TSPAN31 GPR108
EPHA2 TST GRXCR2 FKBP8 SRL ATF7IP GDF2 GPR152 LUZP2 RPS6KB2 INCENP HTRA3 CGRRF1 ADORA2B UBE2L3 RAPGEFL1 PSIP1 FZD1 PHTF2 PRKAG3 ACR SDC3 RPS6KA5 CLN6 AQP4
ANK3 MFAP5 ZC3H18 TEN1 WFDC1 NCOA2 ITGA3 BAG5 GUCA1B PPP1R16B DBI SAMD4B ZNF775 DNAL4 FAP SLCO5A1 RBPJ ARMH4 KLF5 GPR180 NMNAT2 TLNRD1 MNT C1orf198 RANBP10
DTD2 CIC DBP KRT5 CACTIN ZNF292 HERC3 P2RX4 BRF1 BMAL1 TOM1L1 USP10 STAG1 PAX3 ATP13A4 ANKLE2 PHYH REC8 HCFC1R1 MFAP3L SYNRG PRUNE2 RAB19 CD2 SNAPC4
GDF7 NUP153 VAMP3 EXOC6B TAS2R40 ZNF346 MIDN NIPAL4 CLDND1 CD40 PASK MYCT1 MEN1 ALPK2 FZD4 SHOX2 PPARD MAMSTR LRIF1 AAAS ADAM10 DDAH2 NAAA SPTY2D1 HIVEP2
RNF25 B9D2 SLC46A1 RCVRN MINDY2 RLF TRAPPC6A ADPRHL1 JRKL DTNA BNIP5 THEMIS PSD3 CXCR3 LPP ZBTB4

Low expression (233):
NCAPG2, TLR2, SLF1, SLC35F2, TSHR, FCRL5, NEIL2, PYGL, FZD6, HAUS6, CCR6, ZMYND15, PDGFC, CACNA1B, FAM3C, FZD10, SLC5A12, FSTL5, DCLRE1C, NKAPD1, AGR2, DNAJB9, ZNF394, CFAP20DC, CWH43,
SLC22A24, RPL27A, MYOT, OPRM1, AFAP1L1, MEOX2, OR13C8, JAM3, LTA4H, SHOC2, ARHGAP27, ICA1L, KCNJ2, ZBTB1, ALDH1B1, ZNF407, ADSS2, CACNB3, DUSP19, OR7C1, ERH, LRRC7, IGSF23, BPIFB3, DEDD,
CALCB, SNAPC2, LRCOL1, TBC1D14, ZNF2, CENPM, LMLN, ROBO1, CACYBP, AGPAT4, GTPBP4, MGAT4C, CPXM1, TPPP, MVK, PTGS1, NOD1, HMX1, ZSWIM6, CHIC2, ESR1, LENG9, ABCD1, PPP6C, FAM169A,
TTC27, NSUN3, BTRC, GALNS, ZNF511, RMDN1, ACP7, MED11, SUMO1, TP53BP1, PSMA7, ZSCAN21, TRERF1, TOX3, UBE2N, FAM171B, BLVRA, NTPCR, CACNA2D1, POT1, SEC61A2, NR2E1, CPA4, PRIM1, GTF2H3,
NR2C1, COX19, NETO1, TCEAL6, PPIA, KEAP1, GPR55, GPR82, ATP5MF, TMTC4, PRMT1, ATG5, CHSY3, CHRNA2, DPYSL5, MARCKSL1, SLA2, AP2M1, CCNC, MOSPD3, WDR35, CPNE4, ZNF773, COX15, CHP1,
CDK9, TMEM179, NOL6, CLCF1, LRP3, NLRP9, FECH, MAK, GYS2, RERG, FDPS, BMPR2, ZNF226, ALDH3A1, METTL27, IL1RN, EVL, BPIFB6, OR4Q3, DSG4, AMOTL1, RPS16, TAC3, GALNTL6, SMURF1,
COL24A1, IRX3, XPR1, THAP4, ARF5, STX7, BUB1B, NME5, STXBP6, FBXW2, BAK1, TDRD7, SEC31A, OBI1, MYL4, GABRB3, MAPK8IP3, ERLIN1, TAPBPL, NR0B1, OSCP1, MATK, HTT, NRSN1, HSPH1,
CSMD3, MSL3, MTNAP1, SIPA1L2, FAM50A, VN1R4, HMMR, REG4, MOCS2, PCDH11X, CCDC124, HMGB4, LY6H, ZNF341, MYCBP2, PLEKHA2, ASB12, RNASE9, ANGPTL3, PAM, CARTPT, SRD5A1, CPSF2, PTPRN, TRO,
GMPR, GC, FRMD8, WDR45, PKMYT1, HACD2, ASB7, FSCN1, WDR6, DPYSL2, SIGIRR, RPS23, IGDCC3, RHAG, GPR83, SNTG1, RGS17, GART, EIF3D, EIPR1, KCNG2, CAPN7, DMTN, GAN, CEACAM20,
GJB3, PLD3, SLC39A11, IGBP1, SLC6A7, ZNF354B, ZNF250, EHF
